Organism: Drosophila melanogaster
Source: Gene Ontology annotations
Aspect: molecular function
Evidence codes: IDA direct assay

Genes annotated directly (1):
- Scm (Sex comb on midleg): enables, IDA PMID:15280237; IDA (part of negative regulation of heterochromatin formation; part of heterochromatin formation) PMID:21278366

GO term: PRC1 complex binding
Binding to a PRC1 complex.
Identifier: GO:0140259
Parent terms: is a protein-containing complex binding
